microRNA set: negative regulation of response to cytokine stimulus (GO:0060761)
Species: Rattus norvegicus
Database: miEAA, GO Annotations indirect mature

microRNAs (4):
rno-miR-135a-5p rno-miR-143-3p rno-miR-146a-5p rno-miR-146b-5p
